sclerosteosis
Homo sapiens, Alliance of Genome Resources disease annotations

A hyperostosis characterized by excessive bone formation most prominent in the skull, mandible, clavicle, ribs and diaphyses of long bones; bone formation occurs throughout life.

Identifier: DOID:0060251
Synonyms: Cortical hyperostosis with syndactyly; SOST
Parent terms: is a syndactyly; is a hyperostosis
Child terms with annotated genes: sclerosteosis 1 (1); sclerosteosis 2 (1)
Evidence codes: IAGP association of genotype and phenotype

Associated genes (1):
- SOST (sclerostin): implicated, IAGP PMID:11179006

Further genes annotated to more specific terms (1):
LRP4
